Set: 15149732-table1
Species: Homo sapiens
Database: Enrichr library GeneSigDB
Study: PMID:15149732
Set type: gene signatures transcribed from tables of published papers
Resource: https://pubmed.ncbi.nlm.nih.gov/22110038/

Genes (9):
BEX1 BEX3 CRABP2 MAL MEST MUC1 NKX2-1 PCP4 TBX3
